Disease: axial spondylometaphyseal dysplasia
Species: Danio rerio
Database: Alliance of Genome Resources disease annotations
Description: A spondylometaphyseal dysplasia characterized by postnatal growth failure, metaphyseal changes of truncal-juxtatruncal bones, and retinal abnormalities that has material basis in homozygous or compound heterozygous mutation in the CFAP410 gene on chromosome 21q22.3.
Identifier: DOID:0112299
Synonyms: SMDAX; SMD, axial; spondylometaphyseal dysplasia, axial
Parent terms: is a autosomal recessive disease; is a spondylometaphyseal dysplasia
Evidence codes: IEA electronic annotation

Associated genes (1):
- cfap410 (cilia and flagella associated protein 410): implicated via orthology, IEA based on CFAP410 (Hsa)
